# positive regulation of keratinocyte apoptotic process

Organism: Homo sapiens
Source: Gene Ontology annotations
Aspect: biological process
Evidence codes: IDA direct assay; IEA electronic annotation; IMP mutant phenotype; ISS sequence or structural similarity

Any process that activates or increases the frequency, rate or extent of keratinocyte apoptotic process.

Genes annotated directly (4):
- GSN (gelsolin): involved in, IMP PMID:23729654
- MIR4516 (microRNA 4516): acts upstream of, IDA (has input STAT3; part of negative regulation of receptor signaling pathway via STAT; occurs in keratinocyte) PMID:24610393
- PIAS4 (protein inhibitor of activated STAT 4): involved in, ISS; IEA
- SFRP4 (secreted frizzled related protein 4): involved in, IDA PMID:18938133

Identifier: GO:1902174
Synonyms: up regulation of keratinocyte apoptotic process; up-regulation of keratinocyte apoptotic process; upregulation of keratinocyte apoptotic process
Parent terms: is a regulation of keratinocyte apoptotic process; is a positive regulation of epithelial cell apoptotic process
Regulates: positively regulates keratinocyte apoptotic process
